Organism: Homo sapiens
Source: ChEA3 tissue library, upper GI
Content: genes co-expressed with the factor in samples of this tissue

Co-expressed genes (300):
CERT1, CFAP144P1, RP11-420H19.3, PLCH1, RPS20P24, POTEB3, AC012671.2, RP11-306I1.1, PPIAL4A, RP11-241F15.10, FCRL1, RP11-404O13.4, FAM153A, RP3-347M6.1, BTG3P1, CRYBB3, PRSS54, RPS10P20, ZSCAN18, RPS4XP23, FAM120B, C19orf25, C16orf86, WSB1, FAM238B,
HINFP, AC010677.5, KIAA0319L, SPMIP4, CCDC200, RPL18AP3, NUDT16, TNFRSF25, AL136097.1, AP000275.65, ARHGAP30, TNNT3, RP3-455J7.3, MKRN9P, MOG, NUP58, WNT5B, CACNA2D3, PRAMEF14, FBXO42, WAC, TECPR2, LRRC37A7P, ADM2, APRT,
NAGK, SLC25A16, PCDHGB9P, ATP6AP1, AC011380.8, C11orf98, MNX1, BCORL1, TMEM89, GAPT, IKZF4, FOXH1, UNC5C, BDH1, TMED8, CHKB, GEMIN7, AC018463.5, POLR3G, ILDR1, ZCRB1, POTEH, FGFR3, ZNF320, FAM185BP,
HAUS7, CCDC186, ACTR6, TMCC1, ANAPC4, KHDC1L, IMP3, RTCA, SNX9, EID2, TBR1, TSC22D2, AC107081.1, SLC35E2B, POFUT4, DSCR8, PFN1P8, DALRD3, TCF24, ZNF440, IVD, SYCP1, ZNF224, ZPLD1, HELB,
ARL3, HERPUD2, TMEM161A, ANKRD13A, RP11-371A22.1, HYAL4, JRKL, GLUD1P2, RPS23P10, SLC36A2, RYK, LMBRD1, TRIM33, POLR2L, LINC02898, BTN2A3P, RP11-566K19.12, DSTYK, HES1, VPS33A, TRPV4, IGF2, ERLIN2, UPK3BL1, YTHDF2,
DGCR6, RINT1, AC018892.9, CMAS, FAM106A, SRSF10, ZNF441, STX10, NAA80, SHANK1, RP1L1, SHTN1, POGZ, BMP8A, LRRC37A9P, CHID1, ANKAR, DHRS2, BST1, RP11-572P18.1, MTDH, ZXDC, NAP1L4P3, POLE4, ZNF841,
SHCBP1L, HACL2, CFAP74, RP11-687F6.4, ASB4, AP3B2, CYP11A1, ZNF682, ZFAND2B, TOGARAM1, GORAB, PCM1, RPL38, ZCCHC2, ENAM, VTI1A, C2orf92, GPC2, ZNF714, SYK, MYO19, ZNF791, PGBD5, ARHGAP24, CTD-2206N4.4,
ESPN, ZNF91, NCOA6, CTB-159G17.4, HDAC10, RP11-401E5.2, RPL28, C2CD2L, FRS2, ARHGEF38, CAPN12, ZNF616, MCPH1, SCGB2A1, CYP2W1, BTBD1, CHLSN, NXNL2, RP11-47F1.1, AC016727.3, TIGD6, BLZF1, ZDHHC1, FAM220A, TAS2R10,
TRIM72, RP11-6C10.1, N4BP3, RPL7AP30, RP11-70F11.2, RP4-640E24.1, MRS2, TBCAP2, PRPF38B, RP1-99E18.2, NAB1, DNAJC5B, TMC2, LYRM7, MKKS, UBXN2A, PRDX4, RPS18P1, ZNF850, AC006445.6, DELEC1, GET4, CARINH, CATSPER2P1, TNFAIP8,
ZNF207, ZNF780B, SEC14L5, KNOP1, PMS2, GREB1, H3P6, PTPRK, RNF121, CEACAM6, RP11-220I1.4, NFE2L2, CCL22, AGMO, ADH4, CNKSR1, MRAP2, RHBDF2, CELA2A, ABHD18, C2orf81, ZRSR2, GLMN, ELMOD3, ELOBP1,
C10orf67, ADAMTSL5, PKNOX1, IAPP, HNRNPA1P55, NUP42, AC009060.1, GOLGB1, SMG1P2, CBR4, TPK1, CASKIN1, TOP6BL, EXOSC9, NFYA, AC017081.1, AC017081.3, RPS18, STK32A, SCHIP1, YTHDC1, CD160, L2HGDH, HTRA4, DLG1,
PYGM, CDCA7L, RPSAP18, AC024560.3, DRC10, PSTPIP1, ITK, RPP40, SGK3, ORC6, PROCA1, INTU, IBTK, NAB2, PINLYP, PI4KAP2, RPE65, MPV17L, ZNF425, RP11-9J18.1, ECPAS, EVL, RABAC1, LUC7L, ELP6

Transcription factor: ELF2 (E74 like ETS transcription factor 2)
